Organism: Homo sapiens
Source: Harmonizome dataset CTD Gene-Chemical Interactions
Set type: chemical
Association: gene-chemical associations by manual literature curation
Measurement: association by literature curation

Genes (8):
DKK1 BAX CASP9 FSHB CASP3 CYCS GNRHR CGB3

Set: Buserelin
Link: http://ctdbase.org/detail.go?type=chem&acc=D002064
